# hypomyelinating leukodystrophy 19

Organism: Homo sapiens
Source: Rat Genome Database disease ontology annotations
Evidence codes: IAGP association of genotype and phenotype

A hypomyelinating leukodystrophy characterized by onset of transient neurologic abnormalities in early infancy with resolution within the first or second decades that has material basis in heterozygous mutation in the TMEM63A gene on chromosome 1q42.

Genes annotated directly (1):
- TMEM63A (transmembrane protein 63A): IAGP from ClinVar; IAGP from OMIM; IAGP from ClinVar PMID:25741868; 1 more

Identifier: DOID:0070400
Synonyms: HLD19; hypomyelinating leukodystrophy 19, transient infantile; TMEM63A-RELATED CONDITION
Parent terms: is a autosomal dominant disease; is a hypomyelinating leukodystrophy
